Disease: Holt-Oram syndrome
Species: Xenopus tropicalis
Database: Alliance of Genome Resources disease annotations
Description: A syndrome characterized by congenital anomalies located in heart and located in upper limb.
Identifier: DOID:0060468
Synonyms: atriodigital dysplasia; Atrio-Digital Syndrome; Cardiac-Limb Syndrome; Cervico-Oculo-Acoustic Syndrome; CervicoOculoAcoustic Syndrome; Heart-hand syndrome
Parent terms: is a autosomal dominant disease; is a congenital heart disease; is a atrial heart septal defect; is a syndrome; is a Congenital Upper Extremity Deformities; is a Multiple Abnormalities; is a Lower Extremity Deformities, Congenital
Evidence codes: IEA electronic annotation

Associated genes (2):
- sall4 (spalt-like transcription factor 4): implicated via orthology, IEA based on SALL4 (Hsa)
- tbx5 (T-box 5): implicated via orthology, IEA based on TBX5 (Hsa), Tbx5 (Mmu), tbx5a (Dre)
